absent vagal neural crest cells
Mus musculus, Mouse Genome Informatics, Mammalian Phenotype annotations of single-gene genotypes

absence of the neural crest cells (NCCs) that arise from the vagal (neck) region of the neural tube (vagal neural crest), adjacent to somites 1-7

Identifier: MP:0013011
Synonyms: absent post-otic neural crest cells
Parent terms: is a decreased neural crest cell number; is a abnormal vagal neural crest cell morphology

Genes whose perturbation gives this phenotype (1):
- Zeb2 (zinc finger E-box binding homeobox 2): Zeb2<tm1.2Yhi>/Zeb2<tm1.2Yhi> PMID:12522767
